hereditary spastic paraplegia 26
Xenopus tropicalis, Alliance of Genome Resources disease annotations

A hereditary spastic paraplegia that has material basis in mutation in the B4GALNT1 gene on chromosome 12q13.

Identifier: DOID:0110777
Synonyms: autosomal recessive spastic paraplegia 26; autosomal recessive spastic paraplegia type 26; B4GALNT1-RELATED CONDITION; GM2 synthase deficiency; SPG26
Parent terms: is a autosomal recessive disease; is a hereditary spastic paraplegia
Evidence codes: IEA electronic annotation

Associated genes (1):
- b4galnt1 (beta-1,4-N-acetyl-galactosaminyl transferase 1): implicated via orthology, IEA based on B4GALNT1 (Hsa)
